# Small earlobe

Organism: Homo sapiens
Source: DisGeNET, all sources
Class: Finding

Score 0.1 to 0.3 (17):
- ARVCF (ARVCF delta catenin family member)
- CDC6 (cell division cycle 6)
- COMT (catechol-O-methyltransferase)
- EP300 (EP300 lysine acetyltransferase)
- GP1BB (glycoprotein Ib platelet subunit beta)
- PTPRF (protein tyrosine phosphatase receptor type F)
- RREB1 (ras responsive element binding protein 1)
- SMS (spermine synthase)
- TBX1 (T-box transcription factor 1)
- HIRA (histone cell cycle regulator)
- UFD1 (ubiquitin recognition factor in ER associated degradation 1)
- RBM10 (RNA binding motif protein 10)
- SEC24C (SEC24 homolog C, COPII component)
- FIG4 (FIG4 phosphoinositide 5-phosphatase)
- ABHD5 (abhydrolase domain containing 5, lysophosphatidic acid acyltransferase)
- JMJD1C (jumonji domain containing 1C)
- KCTD1 (potassium channel tetramerization domain containing 1)

UMLS: C1842680
